Organism: Homo sapiens
Source: miEAA, NPInter mature

microRNAs (88):
- hsa-miR-106a-3p
- hsa-miR-106b-3p
- hsa-miR-1207-3p
- hsa-miR-1229-3p
- hsa-miR-129-2-3p
- hsa-miR-146a-3p
- hsa-miR-149-3p
- hsa-miR-150-3p
- hsa-miR-15a-3p
- hsa-miR-15b-3p
- hsa-miR-16-1-3p
- hsa-miR-17-3p
- hsa-miR-182-3p
- hsa-miR-186-3p
- hsa-miR-196a-3p
- hsa-miR-196b-3p
- hsa-miR-19a-3p
- hsa-miR-19b-1-5p
- hsa-miR-19b-2-5p
- hsa-miR-20a-3p
- hsa-miR-20b-3p
- hsa-miR-212-3p
- hsa-miR-22-3p
- hsa-miR-224-3p
- hsa-miR-24-2-5p
- hsa-miR-29b-2-5p
- hsa-miR-29c-3p
- hsa-miR-302a-3p
- hsa-miR-302b-3p
- hsa-miR-302c-3p
- hsa-miR-302d-3p
- hsa-miR-302e
- hsa-miR-302f
- hsa-miR-3074-3p
- hsa-miR-30a-3p
- hsa-miR-30d-3p
- hsa-miR-30e-3p
- hsa-miR-3148
- hsa-miR-3163
- hsa-miR-335-3p
- hsa-miR-339-3p
- hsa-miR-361-3p
- hsa-miR-372-3p
- hsa-miR-373-3p
- hsa-miR-410-3p
- hsa-miR-4266
- hsa-miR-4282
- hsa-miR-4287
- hsa-miR-4458
- hsa-miR-4500
- hsa-miR-450b-3p
- hsa-miR-494-3p
- hsa-miR-495-3p
- hsa-miR-519d-3p
- hsa-miR-520a-3p
- hsa-miR-520b-3p
- hsa-miR-520c-3p
- hsa-miR-520d-3p
- hsa-miR-520e-3p
- hsa-miR-520f-3p
- hsa-miR-526b-3p
- hsa-miR-532-3p
- hsa-miR-539-5p
- hsa-miR-548a-5p
- hsa-miR-548b-3p
- hsa-miR-548c-3p
- hsa-miR-548d-3p
- hsa-miR-548h-5p
- hsa-miR-548i
- hsa-miR-548j-5p
- hsa-miR-548n
- hsa-miR-548t-5p
- hsa-miR-548w
- hsa-miR-5688
- hsa-miR-570-3p
- hsa-miR-577
- hsa-miR-578
- hsa-miR-590-3p
- hsa-miR-615-3p
- hsa-miR-625-3p
- hsa-miR-664a-3p
- hsa-miR-668-3p
- hsa-miR-670-3p
- hsa-miR-877-3p
- hsa-miR-892b
- hsa-miR-93-3p
- hsa-miR-942-5p
- hsa-miR-98-5p

microRNA set: IGF2BP1
